Organism: Sus scrofa
Source: Gene Ontology annotations
Aspect: molecular function
Evidence codes: IBA biological aspect of ancestor; IEA electronic annotation; ISS sequence or structural similarity

Genes annotated directly (7):
- IAH1: enables, IEA
- LCAT (lecithin-cholesterol acyltransferase): enables, IEA; ISS
- PAFAH1B2 (platelet activating factor acetylhydrolase 1b catalytic subunit 2): enables, IEA; IBA
- PAFAH1B3 (platelet activating factor acetylhydrolase 1b catalytic subunit 3): enables, IEA; IBA
- PAFAH2 (platelet activating factor acetylhydrolase 2): enables, IEA; IBA
- PLA2G10: enables, IEA
- PLA2G7 (phospholipase A2 group VII): enables, IEA

GO term: 1-alkyl-2-acetylglycerophosphocholine esterase activity
Catalysis of the reaction: a 1-O-alkyl-2-acetyl-sn-glycero-3-phosphocholine + H2O = 1-O-alkyl-sn-glycero-3-phosphocholine + acetate + H+.
Identifier: GO:0003847
Synonyms: 1-alkyl-2-acetyl-sn-glycero-3-phosphocholine acetohydrolase activity; 2-acetyl-1-alkylglycerophosphocholine esterase activity
Parent terms: is a carboxylic ester hydrolase activity
